Gene group: Basic domain transcription factors (BDTF)
Species: Drosophila melanogaster
Database: FlyBase gene groups
Identifier: FBgg0000728
Parent terms: subgroup of Transcription factors (TFS)
Child terms with annotated genes: Basic helix-loop-helix transcription factors (BHLH) (59); Basic leucine zipper transcription factors (BZIP) (21)

Basic helix-loop-helix transcription factors (BHLH) (59):
ac, amos, ase, ato, bigmax, cato, CG33557, Clk, crp, cwo, cyc, da, dimm, dpn, dysf, E(spl)m3-HLH, E(spl)m5-HLH, E(spl)m7-HLH, E(spl)m8-HLH, E(spl)mbeta-HLH, E(spl)mdelta-HLH, E(spl)mgamma-HLH, emc, Fer1, Fer2,
Fer3, gce, Hand, Hesr, Hey, HLH3B, HLH4C, HLH54F, hry, kn, l(1)sc, Max, Met, Mitf, Mnt, Mondo, Myc, nau, net, Oli, sage, sc, Sidpn, sim, sima,
SREBP, ss, tai, tap, tgo, trh, twi, tx, Usf

Basic leucine zipper transcription factors (BZIP) (21):
- CrebB (Cyclic-AMP response element binding protein B)
- Pdp1 (PAR-domain protein 1)
- Irbp18 (Inverted repeat binding protein 18 kDa)
- Atf3 (Activating transcription factor 3)
- gt (giant)
- vri (vrille)
- Jra (Jun-related antigen)
- maf-S (maf-S)
- slbo (slow border cells)
- sisA (sisterless A)
- REPTOR-BP (REPTOR-binding partner)
- Atf-2 (Activating transcription factor-2)
- REPTOR (Repressed by TOR)
- Atf6 (Atf6)
- Xbp1 (X box binding protein-1)
- tj (traffic jam)
- CrebA (Cyclic-AMP response element binding protein A)
- CG7786 (uncharacterized protein)
- cnc (cap-n-collar)
- crc (cryptocephal)
- kay (kayak)
